PRKAR2A-AS1
Homo sapiens, miEAA, NPInter mature

microRNAs (7):
- hsa-miR-106a-3p
- hsa-miR-19b-1-5p
- hsa-miR-34a-3p
- hsa-miR-34c-5p
- hsa-miR-3666
- hsa-miR-449a
- hsa-miR-449b-3p
